Organism: Homo sapiens
Source: Enrichr library DepMap CRISPR GeneDependency CellLines 2023
Set type: genes whose CRISPR knockout reduces the fitness of a cancer cell line
Resource: https://depmap.org/

Genes (158):
SLC35B2 CDK6 CTDNEP1 ANKRD11 MIMS1 FAAP20 IER5L UBE2V1 MAEA HAPLN4 TACC3 FAM50A NASP KCTD10 PNKP ZNF468 POLR1G SEC62 NACA2 ITGAV ITGB5 C1orf122 ZFC3H1 STN1 CUL2
G6PD TBC1D28 TIGD3 TWF1 KDM8 PDGFRA HAPLN2 FERMT2 INS TROAP UBA5 CTAGE9 GET1 KIF2C OR1E2 LMNA RNF41 H2AC7 PARS2 EXOC2 MCMBP ALG10B MEAF6 CYFIP1 EIF5B
TPRKB EEFSEC THOC6 DPY19L2 SMPD4 CDC25B E2F3 NFE2L3 TRIM61 SETD5 VCL SEPSECS CIRSR RHBDF1 LGALS9B CDS2 SCNM1 DICER1 MPRIP STXBP3 WDR26 WAC RAB1A BICDL2 UBAP2L
HEATR3 UFM1 EIF3L TSPYL5 PSTK ZC3H13 MIB1 EXT1 MZT2A SURF4 NUP58 VPS4A GGNBP2 KLF17 FOXO3 RSAD1 AKR1B15 SMCHD1 CSH2 STX4 KIF18B SOX9 ZNF143 PRDX1 CCND3
KMT2D DERL2 VOPP1 TMEM161A CTC1 NCKAP1 DCAF15 GPAT2 C3orf38 RPP25L MINDY2 CKAP2 ARPP19 EXT2 PTK2 CXCL2 PTTG1 UBL4B NUP35 GET4 SPCS1 PDCL3 SOX10 CCDC6 HERC2
GPATCH1 POT1 OLFML3 RILP SNRNP48 PCNX3 CEP55 CBX1 ZNF236 UBE2H RANBP3 CNEP1R1 SACS GOLGA6L6 TRAPPC13 CNOT11 PABIR1 FAM168A NEURL4 LLPH TEN1 WWTR1 JUN UBE2S TAF1D
CSDE1 FGFR1OP2 PNPLA6 MXRA7 RELA TXNRD1 XYLT2 TNPO1

Gene list: SNU-201
